Atl2
Mus musculus, miEAA, NPInter mature

microRNAs (31):
- mmu-miR-140-3p
- mmu-miR-149-5p
- mmu-miR-18a-3p
- mmu-miR-201-5p
- mmu-miR-297a-5p
- mmu-miR-297b-3p
- mmu-miR-297c-3p
- mmu-miR-365-3p
- mmu-miR-369-3p
- mmu-miR-374b-3p
- mmu-miR-374c-5p
- mmu-miR-381-3p
- mmu-miR-448-3p
- mmu-miR-466a-3p
- mmu-miR-466b-3p
- mmu-miR-466c-3p
- mmu-miR-466d-3p
- mmu-miR-466e-3p
- mmu-miR-467a-3p
- mmu-miR-467b-3p
- mmu-miR-467d-3p
- mmu-miR-467e-3p
- mmu-miR-467g
- mmu-miR-470-3p
- mmu-miR-568
- mmu-miR-664-3p
- mmu-miR-669f-3p
- mmu-miR-669i
- mmu-miR-669j
- mmu-miR-669m-3p
- mmu-miR-874-3p
